Transcription factor: LBX2 (ladybird homeobox 2)
Species: Homo sapiens
Database: ChEA3 tissue library, pancreas
Content: genes co-expressed with the factor in samples of this tissue

Co-expressed genes (300):
PHF19 TROAP RUVBL2 TK1 ENTREP3 ACOT7 HROB PLK1 CCDC102A CDT1 BCL2L12 ERCC2 KIF22 FANCG MCM2 PSRC1 CCNF MCM7 CENPO TRAIP MEN1 CDC20 H2AX DNAAF5 AURKB
PKN3 NCAPH POC1A CAD MYBL2 CABLES2 TEDC2 UBE2C AHCY KIFC1 ESPL1 OTX1 RNASEH2A RAD54L HDGF FBXW9 ADISSP LRRC46 ARMC7 ORAI1 TUBG1 DTYMK PPP1CA GTSE1 ARMC6
MCM5 TSPAN4 CENPM TACC3 C19orf33 TRIP6 SPINDOC RAD51 ZBTB12 UBQLN4 ZMYND19 GALK1 CCNO TOMM40 TP53 VARS1 CDC45 HASPIN LMNB2 HYAL3 CPSF4 ZC3H18 OPRL1 FOXRED1 POLA2
CARM1 EME1 FAM53A MRPL4 PPP2R5D DTL KAZALD1 CDC25B MCIDAS NUP85 KIF20A PEX14 E2F8 KIF2C NCAPD2 NUP93 AURKA BTN2A3P CCNE1 FANCE GTF2H4 CDCA4 SLC5A6 CDCA3 TMEM221
TUBB4B SIGMAR1 NSUN5 EIF6 TRAP1 RMI2 TRIP13 CKAP2L ATP5MF-PTCD1 PFAS RRP9 KIF24 DDX56 TCOF1 E2F1 FANCA SUV39H1 CDCA8 SHCBP1 EZH2 SNRPB ERAL1 BAK1 SPAG5 QPCTL
RDM1 SARS2 GINS1 TYMS RBM42 WDR4 NOB1 FASTKD4 RCC1L DAMA-236L13.20 SIX1 DBF4B UHRF1 C19orf48P CPNE1 WDR62 ERFE FARSA CDC25C IFRD2 PRMT5 NAA10 SMPD4 PYCR3 INCENP
HOMER3 BIRC5 NUSAP1 FOXM1 TEAD4 ORC1 TUBA1C TESMIN WRAP53 CCNA2 CENPA RFXANK CTB-50L17.10 SRM CHAF1A CDCA7 TPD52L2 UNG PTBP1 SAE1 HGH1 EPOP ATIC DHFR THOP1
CDCA5 C11orf68 SHMT1 HMBS CDC25A DLK2 NDC80 CHST14 ZWINT RCCD1 NCAPG MEAK7 SHC1 TYSND1 NLRX1 PACSIN3 KIF18A E2F4 EHD1 ALDH4A1 GRWD1 MRPL12 SSR4P1 POLD1 OSR2
PIMREG MCM4 AUNIP CKAP2 RUVBL1 ZIC2 GNL3LP1 CIT NRM DIAPH3 MCM10 FAM86C2P ATAD3A MRPS2 MCM3 SIX4 SPC24 MRPL38 RFWD3 NSD2 YDJC GDF1 RAET1K KHSRP IQGAP3
ADRM1 KIF18B NLE1 TICRR IPO4 DDX12P FAM86JP CH17-264B6.4 NACC1 NECAB3 ZNF488 KRT8P14 CCNB1 FOSL1 BOP1 ACTMAP RFC2 ACD FJX1 SLC25A10 PKMYT1 CEP72 MEPCE RPAP1 BAG6
TTLL4 RNF26 POLD2 TUBB FAM86C1P SNX8 RACGAP1 PUF60 TARBP2 DAGLB KIF4A EEFSEC GRK6 LIG1 EFTUD2 MGME1 EIF3FP3 THOC3 DSCC1 GTPBP3 ZNF408 SDHAP3 CAMKK2 CDCA2 MARVELD1
PRR11 DDX49 CDK16 GSS CDCA7L BYSL AC083899.3 BCKDK MRPL37 DUS2 PRMT1 TBL3 IFITM9P ACY1 PTDSS2 KRT8P12 CCNB2 ENTR1 U2AF2 SMYD5 MCM6 AXL SAMD1 IGF2BP2 MTHFD1
